peptidyl-serine phosphorylation (GO:0018105)
Caenorhabditis elegans, WormEnrichr library GO Biological Process AutoRIF

Set type: genes linked to the term through PubMed papers that mention both

Genes (21):
- laf-1 (ATP-dependent RNA helicase laf-1)
- efk-1 (Eukaryotic elongation factor 2 kinase)
- rho-1 (Ras-like GTP-binding protein rhoA)
- sepa-1 (Protein sepa-1)
- let-502 (Rho-associated protein kinase let-502)
- gst-7 (putative glutathione S-transferase 7)
- prmt-1 (Protein arginine N-methyltransferase 1)
- Y82E9BR.3 (ATP synthase c subunit)
- lrk-1 (Leucine-rich repeat serine/threonine-protein kinase 1)
- oxi-1 (Ubiquitin-protein ligase E3B)
- mlc-4 (Myosin regulatory light chain)
- aak-2 (5'-AMP-activated protein kinase catalytic subunit alpha-2)
- epg-2 (Ectopic P granules protein 2)
- pgl-1 (Guanyl-specific ribonuclease pgl-1)
- brc-1 (Breast cancer type 1 susceptibility protein homolog;RING-type E3 ubiquitin transferase BRCA1)
- skn-1 (BZIP domain-containing protein;Protein skinhead-1)
- gst-4 (Glutathione S-transferase 4)
- daf-16 (Forkhead box protein O)
- gcs-1 (Glutamate--cysteine ligase)
- brc-2 (DNA repair protein brc-2)
- gtbp-1 (Ras GTPase-activating protein-binding protein gtbp-1)
